Organism: Canis lupus familiaris
Source: Gene Ontology annotations
Aspect: biological process
Evidence codes: IBA biological aspect of ancestor; IEA electronic annotation; ISS sequence or structural similarity

Genes annotated directly (1):
- RAB12 (RAB12, member RAS oncogene family): involved in, ISS

Genes annotated directly: involved in, IEA (22):
- FHIP1B (FHF complex subunit HOOK interacting protein 1B)
- SORT1 (sortilin 1)
- EPG5 (ectopic P-granules 5 autophagy tethering factor)
- RHOB (ras homolog family member B)
- VPS18 (VPS18 core subunit of CORVET and HOPS complexes)
- VPS16 (VPS16 core subunit of CORVET and HOPS complexes)
- HOOK3 (hook microtubule tethering protein 3)
- VAMP7 (vesicle associated membrane protein 7)
- TGFBRAP1 (transforming growth factor beta receptor associated protein 1)
- HOOK2 (hook microtubule tethering protein 2)
- RAB38 (RAB38, member RAS oncogene family)
- TSG101 (tumor susceptibility 101)
- RAB7B (RAB7B, member RAS oncogene family)
- HOOK1 (hook microtubule tethering protein 1)
- RAB29 (RAB29, member RAS oncogene family)
- PXK (PX domain containing serine/threonine kinase like)
- RILP (Rab interacting lysosomal protein)
- DTX3L (deltex E3 ubiquitin ligase 3L)
- SNAPIN (SNAP associated protein)
- A0A8I3S1W0
- AKTIP (AKT interacting protein)
- VPS33A (VPS33A core subunit of CORVET and HOPS complexes)

Genes annotated directly: involved in, IBA; IEA (7):
MGRN1, PLEKHF1, PLEKHF2, RAB32, RAB7A, SNX16, TRAK1

Further genes annotated to more specific terms (15):
- ARL8B (ADP ribosylation factor like GTPase 8B)
- RUFY4 (RUN and FYVE domain containing 4)
- CACNG5 (calcium voltage-gated channel auxiliary subunit gamma 5)
- CACNG4 (calcium voltage-gated channel auxiliary subunit gamma 4)
- MVB12A (multivesicular body subunit 12A)
- SNX32 (sorting nexin 32)
- CACNG3 (calcium voltage-gated channel auxiliary subunit gamma 3)
- AP3D1 (adaptor related protein complex 3 subunit delta 1)
- CACNG7 (calcium voltage-gated channel auxiliary subunit gamma 7)
- VCP (valosin containing protein)
- TPCN2 (two pore segment channel 2)
- CACNG8 (calcium voltage-gated channel auxiliary subunit gamma 8)
- CHMP3 (charged multivesicular body protein 3)
- CACNG2 (calcium voltage-gated channel auxiliary subunit gamma 2)
- LYST (lysosomal trafficking regulator)

GO term: endosome to lysosome transport
The directed movement of substances from endosomes to lysosomes.
Identifier: GO:0008333
Parent terms: is a lysosomal transport; is a vesicle-mediated transport
Child terms with annotated genes: endosome to lysosome transport via multivesicular body sorting pathway (6); endosome to lysosome transport of low-density lipoprotein particle (2); neurotransmitter receptor transport, postsynaptic endosome to lysosome (7)
